negative regulation of centrosome duplication (GO:0010826)
Homo sapiens, miEAA, GO Annotations indirect mature

microRNAs (188):
hsa-miR-217-5p, hsa-miR-3620-5p, hsa-miR-5007-3p, hsa-miR-4452, hsa-miR-5197-3p, hsa-miR-219a-1-3p, hsa-miR-1273h-5p, hsa-miR-183-3p, hsa-miR-6516-5p, hsa-miR-6829-5p, hsa-miR-655-5p, hsa-miR-4492, hsa-miR-524-5p, hsa-miR-582-5p, hsa-miR-383-3p, hsa-miR-4514, hsa-miR-6508-3p, hsa-miR-8063, hsa-miR-520d-5p, hsa-miR-4726-5p, hsa-miR-3155b, hsa-miR-324-3p, hsa-miR-4450, hsa-miR-20a-3p, hsa-miR-6731-5p,
hsa-miR-4775, hsa-miR-4498, hsa-miR-450a-1-3p, hsa-miR-4468, hsa-miR-7155-5p, hsa-miR-4428, hsa-miR-885-3p, hsa-miR-4795-5p, hsa-miR-3691-5p, hsa-miR-4741, hsa-miR-2355-5p, hsa-miR-3164, hsa-miR-380-5p, hsa-miR-7977, hsa-miR-586, hsa-miR-20a-5p, hsa-miR-4252, hsa-miR-4525, hsa-miR-4521, hsa-miR-3689c, hsa-miR-6891-5p, hsa-miR-646, hsa-miR-8073, hsa-miR-30c-1-3p, hsa-miR-125b-5p,
hsa-miR-4443, hsa-miR-15b-5p, hsa-miR-519d-5p, hsa-miR-940, hsa-miR-4422, hsa-miR-4665-5p, hsa-miR-4675, hsa-miR-3926, hsa-miR-2115-3p, hsa-miR-92a-3p, hsa-miR-2467-3p, hsa-miR-1275, hsa-miR-98-5p, hsa-miR-4697-3p, hsa-miR-25-3p, hsa-miR-650, hsa-miR-3681-5p, hsa-miR-30b-3p, hsa-miR-548e-5p, hsa-miR-6820-3p, hsa-miR-4668-5p, hsa-miR-103a-2-5p, hsa-miR-4696, hsa-miR-4723-5p, hsa-miR-106b-5p,
hsa-miR-4512, hsa-miR-92b-3p, hsa-miR-8085, hsa-miR-1227-3p, hsa-miR-30d-5p, hsa-miR-571, hsa-miR-503-5p, hsa-miR-3612, hsa-miR-424-5p, hsa-miR-218-5p, hsa-miR-1273h-3p, hsa-miR-615-3p, hsa-miR-3118, hsa-miR-6807-3p, hsa-miR-31-5p, hsa-miR-3678-3p, hsa-miR-30e-5p, hsa-miR-16-1-3p, hsa-miR-6760-3p, hsa-miR-4745-5p, hsa-miR-887-5p, hsa-miR-4640-5p, hsa-miR-1193, hsa-miR-3613-3p, hsa-miR-125a-5p,
hsa-miR-598-3p, hsa-miR-5698, hsa-let-7c-5p, hsa-miR-3913-5p, hsa-miR-17-5p, hsa-miR-6888-5p, hsa-miR-6808-5p, hsa-miR-20b-5p, hsa-miR-658, hsa-miR-7111-5p, hsa-miR-6893-5p, hsa-miR-3174, hsa-miR-432-3p, hsa-miR-6762-3p, hsa-miR-25-5p, hsa-miR-563, hsa-miR-4693-3p, hsa-miR-8087, hsa-miR-3529-3p, hsa-miR-223-3p, hsa-miR-6730-3p, hsa-miR-3155a, hsa-miR-296-3p, hsa-miR-625-5p, hsa-miR-320a-3p,
hsa-miR-6809-5p, hsa-miR-6870-5p, hsa-miR-23b-3p, hsa-miR-32-3p, hsa-miR-1208, hsa-miR-134-5p, hsa-miR-8089, hsa-miR-4481, hsa-miR-8053, hsa-miR-6513-5p, hsa-miR-7850-5p, hsa-miR-5001-5p, hsa-miR-1587, hsa-miR-4757-5p, hsa-miR-8069, hsa-miR-6788-5p, hsa-let-7b-5p, hsa-miR-4656, hsa-miR-3121-3p, hsa-miR-3689a-3p, hsa-miR-484, hsa-miR-149-5p, hsa-miR-144-3p, hsa-miR-4692, hsa-miR-5694,
hsa-miR-4667-5p, hsa-miR-3122, hsa-miR-5186, hsa-miR-5010-5p, hsa-miR-6744-3p, hsa-miR-93-3p, hsa-miR-193b-3p, hsa-miR-101-3p, hsa-miR-3713, hsa-miR-519d-3p, hsa-miR-4709-5p, hsa-miR-182-5p, hsa-miR-6780a-5p, hsa-miR-4484, hsa-miR-3689b-3p, hsa-miR-1298-3p, hsa-miR-3671, hsa-miR-762, hsa-miR-421, hsa-miR-30a-5p, hsa-miR-6878-5p, hsa-miR-6878-3p, hsa-miR-30b-5p, hsa-miR-6515-5p, hsa-miR-758-5p,
hsa-miR-6849-5p, hsa-miR-4497, hsa-miR-1304-3p, hsa-miR-423-5p, hsa-miR-93-5p, hsa-miR-30c-2-3p, hsa-miR-4700-5p, hsa-miR-607, hsa-miR-637, hsa-miR-30c-5p, hsa-miR-6853-5p, hsa-miR-3173-3p, hsa-miR-6779-5p
